Organism: Gallus gallus
Source: Gene Ontology annotations
Aspect: biological process
Evidence codes: IEA electronic annotation

Genes annotated directly (2):
- APOA1 (apolipoprotein AI): involved in, IEA
- NOTCH1 (notch 1): involved in, IEA

GO term: negative regulation of cell adhesion molecule production
Any process that decreases the rate, frequency or extent of cell adhesion molecule production. Cell adhesion molecule production is the appearance of a cell adhesion molecule as a result of its biosynthesis or a decrease in its catabolism.
Identifier: GO:0060354
Parent terms: is a negative regulation of cellular process; is a regulation of cell adhesion molecule production
Regulates: negatively regulates cell adhesion molecule production
